Organism: Homo sapiens
Source: Enrichr library lncHUB lncRNA Co-Expression
Set type: genes whose expression correlates most with the named gene across public RNA-seq samples
Resource: https://amp.pharm.mssm.edu/lnchub/

Genes (100):
ACBD5 ACO2 AFG1L AIF1L ANKMY2 APPL2 ARHGAP12 ARHGAP24 ATP6V0A1 BBS2 BCL2L13 CC2D2A CDC14B CDC14C CDKL1 CDS2 CHDH CLCN3 CLCN5 COG8 CRYL1 DDAH1 DLD DMAC2L DUSP3
EXOC4 FAM13C FBXW11 FITM2 GPR137B HABP4 HADHB HIBADH HIPK2 IFT88 IGSF11 IMMP2L KAT2B KBTBD11 MAP1LC3B MAP1LC3B2 METTL9 MFAP3L MKLN1 MTMR10 MYEF2 NAPEPLD NBR1 NDUFS1 NLGN1
NUDT4B OPHN1 PAQR8 PARD3B PEX12 PFKM PHYHIPL PIP4P2 PLEKHB2 PMS2 PNPLA8 POU3F3 PPT2 PRKCA PRKD1 PTPRJ PURA RANBP3L RNF157 SBDS SBF2 SERINC4 SLC2A13 SLC30A9 SLC35B4
SLC4A4 SOX6 SPAG9 SPATA13 SPIRE1 SPTBN1 STARD3NL STX7 TBC1D12 TBC1D16 TBC1D5 THRA TIGD6 TMEM106B TMEM192 TRIM4 TYW1 UBL3 UGT8 UMAD1 VPS41 WASL WDFY3 ZBTB20 ZHX3

Set: MKLN1-AS
